Disease: ichthyosis hystrix of Curth-Macklin
Species: Homo sapiens
Database: GenCC gene-disease validity submissions
Identifier: MONDO:0007808

Genes (1):
- KRT1 (keratin 1): strong (autosomal dominant, Genomics England PanelApp); supportive (autosomal dominant, Orphanet); definitive (autosomal dominant, G2P) PMID:11286616
